Relations of Homo sapiens PWWP2A in curated interaction databases, through Pathway Commons

PWWP2A interacts with ARID4B (BioGRID) [PMID 24981860]; BANF1 (IntAct/BioGRID) [PMID 30021884]; BCL11A (BioGRID) [PMID 24981860]; BCL11B (BioGRID) [PMID 24981860]; BIN1 (IntAct) [PMID 31413325]; BPTF (BioGRID) [PMID 24981860]; BRMS1L (BioGRID) [PMID 24981860]; C17orf49 (BioGRID) [PMID 24981860]; CCP110 (IntAct) [PMID 35709258]; CDK2AP1 (BioGRID) [PMID 24981860]; CHAF1A (BioGRID) [PMID 24981860]; CHAF1B (BioGRID) [PMID 24981860]; CHD3 (BioGRID) [PMID 24981860]; CHD4 (BioGRID) [PMID 24981860]; CHD5 (BioGRID) [PMID 24981860]; COX4I1 (IntAct/BioGRID) [PMID 30021884]; DPY30 (BioGRID) [PMID 24981860]; EED (BioGRID) [PMID 24981860]; ESR1 (IntAct/BioGRID) [PMID 31527615]; EZH1 (BioGRID) [PMID 24981860]; EZH2 (BioGRID) [PMID 24981860]; FMR1 (IntAct) [PMID 31413325]; GATAD1 (BioGRID) [PMID 24981860]; GATAD2A (BioGRID) [PMID 24981860]; GATAD2B (BioGRID) [PMID 24981860].
PWWP2A interacts with H1-0 (BioGRID) [PMID 35271311]; H2AZ1 (BioGRID) [PMID 35271311]; H2BC10 (IntAct/BioGRID) [PMID 25281560, 34079125]; H2BC12L (IntAct/BioGRID) [PMID 30021884]; H2BC21 (IntAct/BioGRID) [PMID 30021884, 35271311]; H2BC4 (IntAct/BioGRID) [PMID 25281560, 34079125]; H2BC6 (IntAct/BioGRID) [PMID 25281560, 34079125]; H2BC7 (IntAct/BioGRID) [PMID 25281560, 34079125]; H2BC8 (IntAct/BioGRID) [PMID 25281560, 34079125]; H2BC9 (IntAct/BioGRID) [PMID 30021884]; H3-3A (BioGRID) [PMID 36089195]; H3-3B (BioGRID) [PMID 36089195]; H3C1 (BioGRID) [PMID 36089195]; H3C10 (BioGRID) [PMID 36089195]; H3C11 (BioGRID) [PMID 36089195]; H3C12 (BioGRID) [PMID 36089195]; H3C2 (BioGRID) [PMID 36089195]; H3C3 (BioGRID) [PMID 36089195]; H3C4 (BioGRID) [PMID 36089195]; H3C6 (BioGRID) [PMID 36089195]; H3C7 (BioGRID) [PMID 36089195]; H3C8 (BioGRID) [PMID 36089195]; H4C1 (BioGRID) [PMID 30804502]; H4C11 (BioGRID) [PMID 30804502]; H4C12 (BioGRID) [PMID 30804502].
PWWP2A interacts with H4C13 (BioGRID) [PMID 30804502]; H4C14 (BioGRID) [PMID 30804502]; H4C15 (BioGRID) [PMID 30804502]; H4C16 (BioGRID) [PMID 30804502]; H4C2 (BioGRID) [PMID 30804502]; H4C3 (BioGRID) [PMID 30804502]; H4C4 (BioGRID) [PMID 30804502]; H4C5 (BioGRID) [PMID 30804502]; H4C6 (BioGRID) [PMID 30804502]; H4C8 (BioGRID) [PMID 30804502]; H4C9 (BioGRID) [PMID 30804502]; HAT1 (BioGRID) [PMID 24981860]; HDAC1 (IntAct/BioGRID) [PMID 23752268, 26496610, 28514442, 33961781, 35271311]; HDAC2 (BioGRID) [PMID 24981860, 35271311]; HJURP (BioGRID) [PMID 24981860]; HMGA1 (BioGRID) [PMID 35271311]; HMGN5 (BioGRID) [PMID 35271311]; HMGXB4 (BioGRID) [PMID 24981860]; LCOR (BioGRID) [PMID 24981860]; LIN37 (BioGRID) [PMID 24981860]; LIN52 (BioGRID) [PMID 24981860]; LIN9 (BioGRID) [PMID 24981860]; MBD2 (BioGRID) [PMID 24981860]; MBD3 (BioGRID) [PMID 24981860]; MTA1 (BioGRID) [PMID 24981860].
PWWP2A interacts with MTA2 (BioGRID) [PMID 24981860]; MTA3 (BioGRID) [PMID 24981860]; MTF2 (BioGRID) [PMID 24981860]; MYBL2 (BioGRID) [PMID 24981860]; NUMA1 (BioGRID) [PMID 35271311]; P4HA3 (IntAct/BioGRID) [PMID 28514442, 33961781]; PHF1 (BioGRID) [PMID 24981860]; PHF12 (BioGRID) [PMID 24981860]; PLEKHF2 (IntAct/BioGRID) [PMID 32296183]; RAB6A (IntAct) [PMID 26496610]; RBBP4 (IntAct/BioGRID) [PMID 24981860, 27705803, 33961781]; RBBP7 (IntAct/BioGRID) [PMID 27705803, 33961781]; SAP130 (BioGRID) [PMID 24981860]; SAP30 (BioGRID) [PMID 24981860]; SHPRH (BioGRID) [PMID 24981860]; SIN3A (BioGRID) [PMID 24981860]; SIN3B (BioGRID) [PMID 24981860]; SMARCA1 (BioGRID) [PMID 24981860]; SMARCA5 (BioGRID) [PMID 24981860]; SUDS3 (BioGRID) [PMID 24981860]; SUZ12 (BioGRID) [PMID 24981860]; THOC1 (IntAct/BioGRID) [PMID 26496610]; TMEM192 (BioGRID) [PMID 35271311]; TRIM25 (BioGRID) [PMID 29117863]; ZNF219 (BioGRID) [PMID 24981860].
PWWP2A interacts with ZNF296 (BioGRID) [PMID 24981860]; ZNF512B (BioGRID) [PMID 24981860]; ZRANB1 (BioGRID) [PMID 35944360].